Organism: Homo sapiens
Source: miEAA, miRWalk Pathways mature

microRNAs (33):
- hsa-let-7a-5p
- hsa-let-7b-5p
- hsa-miR-106b-5p
- hsa-miR-124-3p
- hsa-miR-125b-5p
- hsa-miR-130b-3p
- hsa-miR-141-3p
- hsa-miR-17-5p
- hsa-miR-192-5p
- hsa-miR-197-3p
- hsa-miR-19a-3p
- hsa-miR-200a-3p
- hsa-miR-203a-3p
- hsa-miR-204-5p
- hsa-miR-20a-5p
- hsa-miR-21-5p
- hsa-miR-215-5p
- hsa-miR-221-3p
- hsa-miR-23a-3p
- hsa-miR-24-3p
- hsa-miR-26b-5p
- hsa-miR-296-3p
- hsa-miR-30c-5p
- hsa-miR-320a-3p
- hsa-miR-335-5p
- hsa-miR-34a-5p
- hsa-miR-375-3p
- hsa-miR-421
- hsa-miR-425-5p
- hsa-miR-7-5p
- hsa-miR-744-5p
- hsa-miR-92a-3p
- hsa-miR-98-5p

microRNA set: WP727 Monoamine Transport
